Organism: Bos taurus
Source: Gene Ontology annotations
Aspect: biological process
Evidence codes: IEA electronic annotation

Genes annotated directly (1):
- NME6 (NME/NM23 nucleoside diphosphate kinase 6): involved in, IEA

Further genes annotated to more specific terms (6):
UCK2 CDA UPP1 UPP2 UCKL1 UCK1

GO term: pyrimidine ribonucleotide salvage
The pathway by which pyrimidine bases or pyrimidine ribonucleosides from pyrimidine nucleotide breakdown are converted back to pyrimidine ribonucleotides. The salvage pathway is important where there is no de novo pyrimidine nucleotide biosynthesis.
Identifier: GO:0010138
Parent terms: is a pyrimidine ribonucleotide biosynthetic process; is a pyrimidine nucleotide salvage
Child terms with annotated genes: UMP salvage (6); CTP salvage (3)
